Organism: Homo sapiens
Source: Human Phenotype Ontology gene annotations

Genes with this phenotype in their diseases (1):
- NF2 (NF2, moesin-ezrin-radixin like (MERLIN) tumor suppressor): NF2-related schwannomatosis (OMIM:101000, 15/294)

Phenotype: Optic nerve sheath meningioma
A benign tumor of meningothelial cells of the meninges that usually occurs in middle age. It is typically unilateral and there is an association with neurofibromatosis type 2.
Identifier: HP:0500089
Parent terms: is a Meningioma
